Disease: Pulmonary Fibrosis and/or Bone Marrow Failure Syndrome, Telomere-Related, 7
Species: Homo sapiens
Database: Rat Genome Database disease ontology annotations
Description: An autosomal dominant disorder characterized by variable manifestations associated with shortened telomeres. Caused by heterozygous mutation in the NAF1 gene on chromosome 4q32.
Identifier: DOID:9005771
Synonyms: NAF1-RELATED CONDITION; PFBMFT7
Parent terms: is a Pulmonary Fibrosis and/or Bone Marrow Failure Syndrome, Telomere-Related
Evidence codes: IAGP association of genotype and phenotype

Genes annotated directly (1):
- NAF1 (nuclear assembly factor 1 ribonucleoprotein): IAGP from ClinVar; IAGP from OMIM; IAGP from ClinVar PMID:25741868; 1 more
